hygrosensory system
Drosophila melanogaster, Alliance of Genome Resources curated wild-type expression

An anatomical system consisting of all of the anatomical entities that function in some part of the sensory perception of humidity.

Identifier: FBbt:00110660
Parent terms: is a sensory system
Child terms with annotated genes: hygrosensitive sensory organ (4); adult hygrosensory antennal lobe glomerulus (6); hygrosensory system neuron (1397)
Further genes annotated only to more specific terms: 1397

Genes expressed here (1):
- nan (nanchung): (adult stage, in situ reporter) PMID:17994098
